# CAMK2D (calcium/calmodulin dependent protein kinase II delta)

Organism: Homo sapiens
Source: KEA3, Cheng.PPI library
Content: binding partners compiled by Cheng and colleagues

Interacting proteins (19):
ACTN2, ARL2BP, CAMK2A, CAMK2B, CD5, CREM, EIF4B, FAM171B, GRIN2B, HNMT, IFNGR2, IKBKG, RPS18, RPS4X, SPATA24, STAT1, STIP1, VIM, WASF3
